Relations of Homo sapiens DDX52 in MSigDB transcription factor motif sets, through Pathway Commons

DDX52 has its expression controlled by CEBPA; CEBPD.